Relations of Homo sapiens GPR146 in curated interaction databases, through Pathway Commons

GPR146 interacts with GPR35 (IntAct/BioGRID) [PMID 28298427]; HNF4A (BIND) [PMID 14988562]; LTB4R2 (IntAct/BioGRID) [PMID 28298427].